Set: transmembrane receptor protein tyrosine kinase signaling pathway
Species: Homo sapiens
Database: Harmonizome dataset GO Biological Process Annotations 2015
Description: A series of molecular signals initiated by the binding of an extracellular ligand to a receptor on the surface of the target cell where the receptor possesses tyrosine kinase activity, and ending with regulation of a downstream cellular process, e.g. transcription. (Gene Ontology, GO_0007169)
Link: http://amigo.geneontology.org/amigo/term/GO:0007169
Set type: biological process

Genes (643):
ADAM17, PTPN2, CDKN1B, NTF3, HDAC1, TXK, GAB2, PRKAR1A, MCF2, RET, AP2A1, RTN4R, RPS6KA5, PLCG1, CREB1, ABI1, EPS8, RASGRF2, MAGED1, TGFB1, RGS14, SDC2, PRKAG2, RPS6KA3, SH3KBP1,
ADAM10, EPHA1, ARHGEF28, BRAF, ARID5B, PLCB1, GRB7, PTPN1, AKT1S1, MDM2, KRAS, MMP2, VAV2, EPHA6, PTPRA, FGD4, MAPKAPK2, EIF4B, BMX, AGO1, ARPC2, CD28, AP3S1, BLNK, GIT1,
ADCY9, MYD88, EFNA1, ARPC3, TRAT1, CSF1R, MYL12A, PLCE1, ATP6V1F, UBB, SOX9, EPHB1, ERBB3, FGFR3, HSP90AA1, TNK2, APPL1, ITPR1, SRMS, INS, TSC2, DOK4, PTPRT, AKAP13, ADCYAP1,
ADCY3, MEF2A, EGF, FGF2, ZFYVE27, FLT3, TNRC6C, CCN2, RPS6KB2, MYL12B, PPP2CA, FGFR4, FGFR1, STRADB, CLTA, SREBF1, CRKL, CFL1, SULF1, ADCYAP1R1, ABL1, SIPA1L1, SH3GL2, CSK, STAM2,
ARPC1A, TCIRG1, RPE65, NGF, PXN, RPS6KA2, HRAS, IDE, FYN, RAPGEF1, PRKCD, STYK1, NDST1, ANKS1A, SHB, PDGFRA, KALRN, ARHGEF17, PIK3CB, IRS1, REPS2, PRKAG1, SOS2, YES1, BAIAP2,
FLT1, FRK, PDE1A, MAP2K1, PIK3C2A, FURIN, JAK1, SETX, TEC, CAV2, PRKCA, GRIN1, AP2B1, PDGFC, GSK3A, GPLD1, ITGAV, MAPK11, EFNA5, CD86, ATP6V0A2, MYH10, IL31RA, PLEKHA1, ZAP70,
CD3E, SMARCC1, MUSK, MMP9, MYOC, FGF9, SPRY1, PRKCE, MAP2K5, ANGPT1, CASP9, LIMK1, CYBB, RPS27A, PRKCB, MVP, MAPKAP1, RALA, CBL, PAK2, LYN, PDK2, TYK2, SLC9A6, SHOC2,
PRKACG, HDAC2, POLR1G, ADCY4, RPS6KB1, STRADA, IQGAP1, PCSK5, SOS1, SGPL1, ATP6V0D1, EREG, DDR1, RASSF2, FGF19, PDGFD, PRKAB2, ALK, EPHB6, NDN, ATP6V1C2, ROR1, TRAF6, ARHGEF12, DUSP3,
MYL6, GRB10, PPP2R1A, NTRK3, CAV1, BAD, DOK2, NFKBIA, SS18, FGF18, SH2B2, FIBP, CTNNA1, NPTN, CD80, STAM, DDR2, MAPKAPK3, ITGB3, PDE1B, PSEN2, FGD3, NOG, CYFIP2, HDAC3,
PTPRG, GFRA4, FGF12, MAPK8, EPHB3, GFRA2, SDCBP, ATF1, NCF4, UBC, MEF2C, MAPK1, PIK3CD, CD19, BTK, PRKCG, ANGPT2, STK11, ACTB, EPHA7, ARHGDIA, CNKSR1, SPRY2, CYBA, HAP1,
LTK, MYO1E, OBSCN, PHLPP1, PRKAB1, FGF16, TIAM2, EIF4EBP2, ARHGEF1, PRKCZ, CCL2, CD7, FRS2, TNRC6B, IKBKB, VEGFB, STAT3, EPHA4, CASP2, AKT1, DOK1, RAF1, RASGRP4, LCK, MPZL1,
RIT1, ATP6V0E1, PRKAR2B, FOXO1, DAB2IP, MYO1C, TLR9, TEK, PCSK6, JAK3, SIK2, ABL2, GFRA1, TGFA, ATP6V0B, MAPK3, ERBB4, CAB39L, ATP6V0D2, IGFBP1, AP2A2, AKT2, ARPC5, PRKAA1, BLK,
PRKAR2A, TIAM1, SHCBP1, ARHGEF7, PSENEN, EFNA3, SHC1, YWHAE, ATP6V0C, RAB14, CAMLG, SHC4, ARHGEF9, ATP6V1B1, RALGDS, SHC2, HSPB1, ARHGEF11, ERBIN, UBA52, MAPK12, DOK5, MTCL2, SPHK1, MAPK14,
CD8B, RALB, PIK3R1, FOXO4, PDGFA, VAV3, EPN1, DUSP7, PRKAG3, RAP1A, NCF2, CRK, ATP6V0A4, MKNK1, FES, ELK1, MYH9, MAPK7, MST1R, MLST8, IRS2, PDE3B, FGFRL1, DUSP6, ACTR3,
PRKACA, SOCS7, INSR, CHN1, KLB, NRAS, NRTN, ADORA2A, RPS6, PTK2B, ATP6V0E2, BTC, ROCK2, FGD1, AGO2, EPHA3, TRIB3, KIF16B, ADCY7, FGD2, NCK1, NTRK1, APH1B, FOXC2, ZFAND5,
PIK3CA, PTPRJ, NGFR, CTNND1, TNK1, TRIO, FGF21, MAPK13, ITPR3, STXBP4, KIT, ADCY5, RASA1, GHR, SQSTM1, ATP6V1G2, CSRNP1, HCK, BMPR2, APH1A, PTPRR, EFNA2, ANGPTL1, SRC, EPHA2,
RICTOR, GRIN2B, HBEGF, IGF1R, MUC20, SIRT2, EFEMP1, C2CD5, PDGFB, VAV1, RAC1, IRS4, KITLG, ELMO2, PIK3R3, CRIPTO, PPM1A, RIT2, MAG, PIK3C3, IGF2R, EPHB2, SORBS1, PILRB, VEGFC,
ACTR2, CDH5, NRG1, AGO3, PIK3R2, PTK6, EGFR, EPHA10, JAK2, ITSN1, FGF17, EPHB4, CDK1, PLEKHG5, OMG, PRDM4, MYL9, PAG1, PPP2R5D, NTRK2, PGF, SMPD2, CDK5R1, CAB39, FGF8,
CRIM1, CSPG4, EPS15, PTK2, GRK2, ACTG1, EFNB2, EIF4E, SOCS5, PTEN, ATP6V1H, ITGB3BP, AP2M1, PAK1, ATP6V1A, NR4A1, JUP, PTPN11, ARHGEF3, SOCS2, MCF2L, ITPR2, GIGYF1, DUSP4, ARHGEF18,
FOXC1, FOXO3, ROR2, GSK3B, VIL1, IGF1, BCAR1, WASF2, EIF2AK3, PLAT, PDK4, PRKAR1B, NRP1, AP2S1, TRIM71, YWHAB, ECT2, FGF7, TNRC6A, DNM1, TIPARP, GAREM1, RELA, ELMO1, ROS1,
DDIT4, MAP2K2, ATP6V0A1, RIPK2, SORT1, ATP6V1G3, EFNB3, VEGFA, CDC42, FGF5, GH1, STAP1, DOCK1, ADAM12, NCKAP1, GIGYF2, PLEKHG2, NTF4, NOS3, EFNB1, FGF3, EPHA8, NRP2, BDKRB2, PHIP,
DGKD, RAPGEF2, ATP6AP1, PAK3, PRKACB, ATP6V1C1, BRK1, ITK, RHOQ, PDGFRB, BEX3, NCK2, FGF23, NET1, NCF1, LCP2, PDE1C, MYH14, NCSTN, CASP3, CHUK, NRG2, TXNIP, GAB1, AREG,
FGFR2, PIGR, HGF, EPS15L1, MTSS1, PRKAA2, NFKB1, RHEB, MTOR, FLT4, SYK, PRKCI, PDCD6, CAMK4, MET, EIF4G1, PPP2CB, AGO4, MATK, ATP6V1G1, DNAL4, SLC2A8, FGF4, CD4, NGEF,
ADCY1, MYH11, ADCY8, TSC1, RPTOR, AHI1, EFNA4, PIK3R4, VEGFD, MOV10, PDGFRL, ROCK1, ATP6V1E2, SULF2, AXL, AATF, IGF2, BCR, ZNF106, GRB2, RTN4, NAMPT, ADCY2, CD8A, ERBB2,
BDNF, RPS6KA1, FER, PRKD2, BCL2L11, FGF10, WASL, ATP6V1E1, CEP57, ARHGEF6, ARHGAP4, ARHGEF16, RHOA, EPHA5, NRG4, FGF22, FRS3, EIF4EBP1, FGF1, PDPK1, ARF4, HGS, PHLPP2, ABR, LINGO1,
ADCY6, CDKN1A, THEM4, ARHGEF2, IRAK1, SHC3, FGR, INSRR, KL, ATP6V1D, FGF6, FGF20, PRKD1, KDR, SH2D2A, KIDINS220, ATP6V1B2, CLNK
